Gene set: TG(24:0/20:4(8Z,11Z,14Z,17Z)/18:3(6Z,9Z,12Z))
Species: Homo sapiens
Database: Harmonizome dataset HMDB Metabolites of Enzymes
Link: http://www.hmdb.ca/metabolites/HMDB47615
Set type: metabolite
Association: protein-metabolite associations by manual literature curation
Measurement: association by literature curation

Genes (34):
APOA1, APOA4, APOA5, APOB, APOC3, APOE, CD36, CEL, CES1, CETP, CPT1A, CPT1B, CPT2, DGAT1, DGAT2, LIPA, LIPC, LIPE, LIPF, LIPG, LPL, MGLL, MOGAT1, MOGAT2, MOGAT3,
MTTP, P4HB, PLB1, PNLIP, PNLIPRP1, PNLIPRP2, PNPLA3, PNPLA4, SLC27A1
